Organism: Rattus norvegicus
Source: Rat Genome Database disease ontology annotations
Evidence codes: ISO sequence orthology

Genes annotated directly (1):
- Exosc1 (exosome component 1): ISO from ClinVar; ISO from OMIM

Disease: pontocerebellar hypoplasia type 1F
A pontocerebellar hypoplasia type 1 characterized by hypotonia, global developmental delay, poor overall growth, and dysmorphic facial features that has material basis in homozygous or compound heterozygous mutation in the EXOSC1 gene on chromosome 10q24.1.
Identifier: DOID:0112331
Synonyms: PCH1F
Parent terms: is a autosomal recessive disease; is a pontocerebellar hypoplasia type 1
